GO term: chemokinesis
Species: Mus musculus
Database: Gene Ontology annotations
Description: A response by a motile cell to a soluble chemical that involves an increase or decrease in speed (positive or negative orthokinesis) or of frequency of movement or a change in the frequency or magnitude of turning behavior (klinokinesis).
Identifier: GO:0042466
Parent terms: is a kinesis
Aspect: biological process
Evidence codes: ISO sequence orthology

Genes annotated directly (1):
- Ptger4 (prostaglandin E receptor 4 (subtype EP4)): involved in, ISO
